Organism: Rattus norvegicus
Source: miEAA, GO Annotations indirect mature

microRNAs (1):
rno-let-7a-5p

microRNA set: endocrine signaling (GO:0038002)
